Organism: Homo sapiens
Source: DisGeNET, all sources
Class: Disease or Syndrome

Score 0.3 or more (61):
- CYP19A1 (cytochrome P450 family 19 subfamily A member 1)
- REN (renin)
- WNT1 (Wnt family member 1)
- ACTG1 (actin gamma 1)
- ADCY5 (adenylate cyclase 5)
- ANXA2 (annexin A2)
- ATIC (5-aminoimidazole-4-carboxamide ribonucleotide formyltransferase/IMP cyclohydrolase)
- CA2 (carbonic anhydrase 2)
- CALCR (calcitonin receptor)
- COL1A1 (collagen type I alpha 1 chain)
- COL1A2 (collagen type I alpha 2 chain)
- CYP24A1 (cytochrome P450 family 24 subfamily A member 1)
- ENO1 (enolase 1)
- FGA (fibrinogen alpha chain)
- FGB (fibrinogen beta chain)
- GAPDH (glyceraldehyde-3-phosphate dehydrogenase)
- GPD2 (glycerol-3-phosphate dehydrogenase 2)
- GPX1 (glutathione peroxidase 1)
- GSN (gelsolin)
- IDH2 (isocitrate dehydrogenase (NADP(+)) 2)
- IL6 (interleukin 6)
- IL6R (interleukin 6 receptor)
- LRP5 (LDL receptor related protein 5)
- LTF (lactotransferrin)
- PNP (purine nucleoside phosphorylase)
- TNFRSF11B (TNF receptor superfamily member 11b)
- OXCT1 (3-oxoacid CoA-transferase 1)
- P4HB (prolyl 4-hydroxylase subunit beta)
- PKM (pyruvate kinase M1/2)
- PLEK (pleckstrin)
- POMC (proopiomelanocortin)
- PSMA2 (proteasome 20S subunit alpha 2)
- PSMA5 (proteasome 20S subunit alpha 5)
- PTH (parathyroid hormone)
- RSU1 (Ras suppressor protein 1)
- CLEC11A (C-type lectin domain containing 11A)
- SOD2 (superoxide dismutase 2)
- TGFB1 (transforming growth factor beta 1)
- TLN1 (talin 1)
- TPI1 (triosephosphate isomerase 1)
- TPM4 (tropomyosin 4)
- U2AF1 (U2 small nuclear RNA auxiliary factor 1)
- VCL (vinculin)
- VDR (vitamin D receptor)
- PDLIM4 (PDZ and LIM domain 4)
- TNFSF11 (TNF superfamily member 11)
- KL (klotho)
- WDR1 (WD repeat domain 1)
- GPC6 (glypican 6)
- TUBA1B (tubulin alpha 1b)
- CAP1 (cyclase associated actin cytoskeleton regulatory protein 1)
- CCT2 (chaperonin containing TCP1 subunit 2)
- PRDX3 (peroxiredoxin 3)
- PARK7 (Parkinsonism associated deglycase)
- MGLL (monoglyceride lipase)
- DAAM2 (dishevelled associated activator of morphogenesis 2)
- PGLS (6-phosphogluconolactonase)
- ZDHHC13 (zDHHC palmitoyltransferase 13)
- GORAB (golgin, RAB6 interacting)
- ANTXR2 (ANTXR cell adhesion molecule 2)
- RAB7B (RAB7B, member RAS oncogene family)

Score below 0.1, mostly text-mined (28):
- CNR2 (cannabinoid receptor 2)
- DMD (dystrophin)
- GH1 (growth hormone 1)
- LMNA (lamin A/C)
- BEST1 (bestrophin 1)
- AGT (angiotensinogen)
- ALPL (alkaline phosphatase, biomineralization associated)
- BCL2 (BCL2 apoptosis regulator)
- CNR1 (cannabinoid receptor 1)
- HSD11B1 (hydroxysteroid 11-beta dehydrogenase 1)
- IGF1 (insulin like growth factor 1)
- MDM2 (MDM2 proto-oncogene)
- MTHFR (methylenetetrahydrofolate reductase)
- PSEN1 (presenilin 1)
- PSEN2 (presenilin 2)
- RARRES2 (retinoic acid receptor responder 2)
- SHBG (sex hormone binding globulin)
- STAT1 (signal transducer and activator of transcription 1)
- STAT5A (signal transducer and activator of transcription 5A)
- TRAF3 (TNF receptor associated factor 3)
- KHDRBS1 (KH RNA binding domain containing, signal transduction associated 1)
- SOST (sclerostin)
- SMURF1 (SMAD specific E3 ubiquitin protein ligase 1)
- RSPO1 (R-spondin 1)
- MIR188 (microRNA 188)
- MIR96 (microRNA 96)
- MIR384 (microRNA 384)
- MIR483 (microRNA 483)

Disease: Osteoporosis, Age-Related
UMLS: C0001787
